Set: HP_HEMATEMESIS
Species: Homo sapiens
Database: MSigDB 2026.2.Hs, Human Phenotype Ontology
Description: Hematemesis. The vomiting of blood. [https://orcid.org/0000-0002-0736-9199]
Exact source: HP:0002248

Members (19):
ACVRL1, ATRX, CDKN1B, CDKN2B, ENG, F8, F9, FGA, FGB, FGG, GP1BA, GP1BB, GP9, IFIH1, MED12, MEN1, PKHD1, SPOUT1, WAS
